RP11-128A6.2
Homo sapiens, miEAA, NPInter precursor

microRNAs (3):
hsa-mir-194-2 hsa-mir-107 hsa-mir-6838
